PSD (Homo sapiens): relations recorded in curated interaction databases

PSD interacts with ARF6 (IntAct) [PMID 23603394]; GLRA2 (IntAct/HPRD) [PMID 16169070]; GMFG (IntAct/HPRD) [PMID 16169070]; GNAQ (BioGRID) [PMID 17846866]; GNB5 (IntAct/HPRD) [PMID 16169070]; HEXD (IntAct/BioGRID/HPRD) [PMID 16169070]; HUS1 (IntAct) [PMID 17353931]; MAX (BIND) [PMID 12808131]; RAB40C (IntAct/HPRD) [PMID 16169070]; TAMALIN (BioGRID) [PMID 22569042]; TRIM24 (BioGRID) [PMID 31753913]; UBC (IntAct) [PMID 20339350].